GO term: negative regulation of aldosterone biosynthetic process
Species: Gallus gallus
Database: Gene Ontology annotations
Description: Any process that stops, prevents, or reduces the frequency, rate or extent of the chemical reactions and pathways resulting in the formation of aldosterone.
Identifier: GO:0032348
Synonyms: down regulation of aldosterone biosynthetic process; down-regulation of aldosterone biosynthetic process; downregulation of aldosterone biosynthetic process
Parent terms: is a regulation of aldosterone biosynthetic process; is a negative regulation of steroid hormone biosynthetic process; is a negative regulation of alcohol biosynthetic process
Regulates: negatively regulates aldosterone biosynthetic process
Aspect: biological process
Evidence codes: IEA electronic annotation

Genes annotated directly: involved in, IEA (4):
DKK3, BMP5, BMP2, REST
